# positive regulation of tor signaling

Organism: Homo sapiens
Source: Harmonizome dataset GO Biological Process Annotations 2015
Set type: biological process

Any process that activates or increases the frequency, rate or extent of TOR signaling. (Gene Ontology, GO_0032008)

Genes (20):
LAMTOR2 LAMTOR1 FLCN RPTOR MLST8 RRAGA LAMTOR3 GAS6 RICTOR RRAGC LAMTOR4 SLC38A9 RELN RHEB HDAC3 GOLPH3 RRAGB RRAGD LAMTOR5 HTR6

Link: http://amigo.geneontology.org/amigo/term/GO:0032008
